Organism: Mus musculus
Source: Alliance of Genome Resources curated wild-type expression (part 1 of 4)
Aspect: anatomical structure
Further genes annotated only to more specific terms: 2035

Genes expressed here (1750):
- 9130024F11Rik: (TS22, RNA in situ) PMID:17953485; (TS22, RNA in situ) PMID:14681479
- Aacs: (TS22, RNA in situ) PMID:14681479
- Aadac: (TS22, RNA in situ) PMID:14681479
- Aars1: (TS22, RNA in situ) PMID:14681479
- Abat: (TS22, RNA in situ) PMID:14681479
- Abca3 (ATP-binding cassette, sub-family A member 3): (TS22, RNA in situ) PMID:14681479
- Abca7: (TS22, RNA in situ) PMID:14681479
- Abca8b: (TS22, RNA in situ) PMID:14681479
- Abcb8 (ATP-binding cassette, sub-family B member 8): (TS22, RNA in situ) PMID:14681479
- Abcb9: (TS22, RNA in situ) PMID:14681479
- Abcc4: (TS22, RNA in situ) PMID:14681479
- Abcc5: (TS22, RNA in situ) PMID:14681479
- Abcd2 (ATP-binding cassette, sub-family D member 2): (TS22, RNA in situ) PMID:14681479
- Abcf2: (TS22, RNA in situ) PMID:14681479
- Abcg1: (TS22, RNA in situ) PMID:14681479
- Abcg4: (TS22, RNA in situ) PMID:14681479
- Ablim1: (TS21, RNA in situ) PMID:15618518
- Abt1: (TS22, RNA in situ) PMID:14681479
- Abtb2: (TS21, RNA in situ) PMID:15618518
- Acaa1a: (TS22, RNA in situ) PMID:14681479
- Acaa2: (TS22, RNA in situ) PMID:14681479
- Acaca: (TS22, RNA in situ) PMID:14681479
- Acad8: (TS22, RNA in situ) PMID:14681479
- Acad9: (TS22, RNA in situ) PMID:14681479
- Acadl: (TS22, RNA in situ) PMID:14681479
- Acadm: (TS22, RNA in situ) PMID:14681479
- Acadsb (acyl-Coenzyme A dehydrogenase, short/branched chain): (TS22, RNA in situ) PMID:14681479
- Acadvl: (TS22, RNA in situ) PMID:14681479
- Acat2: (TS22, RNA in situ) PMID:14681479
- Ache: (TS22, RNA in situ) PMID:14681479
- Acly: (TS22, RNA in situ) PMID:14681479
- Aco1: (TS22, RNA in situ) PMID:14681479; (TS22, RNA in situ) PMID:17626619
- Aco2: (TS22, RNA in situ) PMID:14681479; (TS22, RNA in situ) PMID:17626619
- Acot2: (TS22, RNA in situ) PMID:14681479
- Acot4: (TS22, RNA in situ) PMID:14681479
- Acot7: (TS22, RNA in situ) PMID:14681479
- Acox1 (acyl-Coenzyme A oxidase 1, palmitoyl): (TS22, RNA in situ) PMID:14681479
- Acp1: (TS22, RNA in situ) PMID:14681479
- Acp2: (TS22, RNA in situ) PMID:14681479
- Acsbg1: (TS22, RNA in situ) PMID:14681479
- Acsl1: (TS22, RNA in situ) PMID:14681479
- Acsl3 (acyl-CoA synthetase long-chain family member 3): (TS22, RNA in situ) PMID:14681479
- Acsl4: (TS22, RNA in situ) PMID:14681479
- Acsl5: (TS22, RNA in situ) PMID:14681479
- Acsl6: (TS22, RNA in situ) PMID:14681479
- Acss1: (TS22, RNA in situ) PMID:14681479
- Acss2: (TS22, RNA in situ) PMID:14681479
- Actc1: (TS22, RNA in situ) PMID:14681479
- Actr10: (TS22, RNA in situ) PMID:14681479
- Adam10: (TS21, RNA in situ) PMID:11032903
- Adamts1: (TS22, RNA in situ) PMID:14681479
- Adamts5: (TS22, RNA in situ) PMID:14681479; (TS22, RNA in situ) PMID:12466854
- Adar: (TS22, RNA in situ) PMID:14681479
- Adarb2: (TS22, RNA in situ) PMID:14681479
- Adat1: (TS22, RNA in situ) PMID:14681479
- Adcy1: (TS22, RNA in situ) PMID:14681479
- Adcy2: (TS22, RNA in situ) PMID:14681479
- Adcy5: (TS22, RNA in situ) PMID:14681479
- Adcy8: (TS22, RNA in situ) PMID:14681479; (TS22, RNA in situ) PMID:17953485
- Adcy9: (TS22, RNA in situ) PMID:14681479
- Adgra3: (TS17, RNA in situ) PMID:18848646
- Adh5: (TS22, RNA in situ) PMID:14681479
- Adsl: (TS22, RNA in situ) PMID:14681479
- Adss2: (TS22, RNA in situ) PMID:14681479
- Aff3 (AF4/FMR2 family, member 3): (TS22, RNA in situ) PMID:14681479
- Aff4: (TS22, RNA in situ) PMID:14681479
- Agk: (TS22, RNA in situ) PMID:14681479
- Agpat3: (TS22, RNA in situ) PMID:14681479
- Agpat5: (TS22, RNA in situ) PMID:14681479
- Agps: (TS22, RNA in situ) PMID:14681479
- Ahctf1: (TS21, RNA in situ) PMID:15618518
- Ahcy: (TS22, RNA in situ) PMID:14681479
- Ahcyl2: (TS22, RNA in situ) PMID:14681479
- Ahr: (TS21, RNA in situ) PMID:15618518
- AI593442: (TS22, RNA in situ) PMID:14681479
- AI606473: (TS22, RNA in situ) PMID:14681479
- Aimp1: (TS21, RNA in situ) PMID:9770485; (TS25, RNA in situ) PMID:9770485; 1 more
- Aip (aryl-hydrocarbon receptor-interacting protein): (TS27, RNA in situ) PMID:15618518; (TS21, RNA in situ) PMID:15618518
- Aire: (TS22, RNA in situ) PMID:12466854
- Ak1: (TS22, RNA in situ) PMID:14681479
- Ak3: (TS22, RNA in situ) PMID:14681479
- Ak5: (TS22, RNA in situ) PMID:14681479
- Akap8: (TS22, RNA in situ) PMID:14681479
- Akr1a1: (TS22, RNA in situ) PMID:14681479
- Akr1b1: (TS22, RNA in situ) PMID:14681479
- Akr1b8: (TS22, RNA in situ) PMID:14681479
- Akr1d1: (TS22, RNA in situ) PMID:14681479
- Aldh1a2: (TS22, RNA in situ) PMID:14681479
- Aldh1a3: (TS22, RNA in situ) PMID:14681479
- Aldh1l1: (TS22, RNA in situ) PMID:14681479
- Aldh3a2: (TS22, RNA in situ) PMID:14681479
- Aldh7a1: (TS22, RNA in situ) PMID:14681479
- Aldoa: (TS22, RNA in situ) PMID:17626619; (TS22, RNA in situ) PMID:14681479
- Aldob: (TS22, RNA in situ) PMID:17626619
- Aldoc: (TS22, RNA in situ) PMID:17626619; (TS22, RNA in situ) PMID:14681479
- Alg10: (TS22, RNA in situ) PMID:14681479
- Alg13: (TS22, RNA in situ) PMID:14681479
- Alg2: (TS22, RNA in situ) PMID:14681479
- Alg3 (ALG3 alpha-1,3- mannosyltransferase): (TS22, RNA in situ) PMID:14681479
- Amd1: (TS22, RNA in situ) PMID:14681479
- Amd2: (TS22, RNA in situ) PMID:14681479
- Amelx: (TS23, immunohistochemistry) PMID:19097165; (TS24, immunohistochemistry) PMID:19097165; 2 more
- Amigo1: (TS17, RNA in situ) PMID:18848646
- Ampd3: (TS22, RNA in situ) PMID:14681479
- Amy1: (TS22, RNA in situ) PMID:14681479
- Anapc11: (TS21, RNA in situ) PMID:15618518
- Ankfy1: (TS27, RNA in situ) PMID:15618518
- Ano1: (TS19, RNA in situ) PMID:19059364; (TS20, RNA in situ) PMID:19059364
- Ano10 (anoctamin 10): (TS19, RNA in situ) PMID:19059364; (TS20, RNA in situ) PMID:19059364
- Ano3: (TS20, RNA in situ) PMID:19059364; (TS17, RNA in situ) PMID:19059364; 2 more
- Ano6: (TS17, RNA in situ) PMID:19059364; (TS20, RNA in situ) PMID:19059364; 2 more
- Ano8: (TS21, RNA in situ) PMID:19059364; (TS22, RNA in situ) PMID:19059364; 2 more
- Anp32a: (TS22, RNA in situ) PMID:14681479
- Ap2b1: (TS22, RNA in situ) PMID:14681479
- Ap2m1: (TS22, RNA in situ) PMID:14681479
- Apba2: (TS22, RNA in situ) PMID:14681479
- Apbb1: (TS22, RNA in situ) PMID:14681479
- Apoe: (TS22, RNA in situ) PMID:14681479
- App: (TS19, immunohistochemistry) PMID:8207383; (TS28, RNA in situ) PMID:11032903; 3 more
- Arf3: (TS22, RNA in situ) PMID:14681479
- Arfgap2: (TS21, RNA in situ) PMID:15618518
- Arg1: (TS22, RNA in situ) PMID:14681479
- Arg2: (TS22, RNA in situ) PMID:14681479
- Arhgap5: (TS22, RNA in situ) PMID:17953485; (TS22, RNA in situ) PMID:14681479
- Arid1a: (TS22, RNA in situ) PMID:14681479; (TS27, RNA in situ) PMID:15618518; 1 more
- Arid1b: (TS22, RNA in situ) PMID:14681479
- Arid3b: (TS27, RNA in situ) PMID:15618518
- Arid5a (AT-rich interaction domain 5A): (TS22, RNA in situ) PMID:14681479
- Arnt: (TS17, immunohistochemistry) PMID:8589438; (TS17, RNA in situ) PMID:8589438
- Arnt2: (TS21, RNA in situ) PMID:15618518; (TS27, RNA in situ) PMID:15618518
- Art1: (TS22, RNA in situ) PMID:14681479
- Ascl1 (achaete-scute family bHLH transcription factor 1): (TS27, RNA in situ) PMID:15618518; (TS21, RNA in situ) PMID:15618518
- Asf1b: (TS27, RNA in situ) PMID:15618518
- Asl: (TS22, RNA in situ) PMID:14681479
- Asns: (TS22, RNA in situ) PMID:14681479
- Aspa: (TS22, RNA in situ) PMID:14681479
- Ass1: (TS22, RNA in situ) PMID:14681479
- Atf5: (TS22, RNA in situ) PMID:14681479
- Atf6b: (TS21, RNA in situ) PMID:15618518; (TS22, RNA in situ) PMID:14681479
- Atf7ip: (TS24, RNA in situ) PMID:10777215; (TS22, RNA in situ) PMID:10777215
- Atm: (TS22, RNA in situ) PMID:14681479
- Atoh7: (TS21, RNA in situ) PMID:15618518
- Atp1a1 (ATPase, Na+/K+ transporting, alpha 1 polypeptide): (TS22, RNA in situ) PMID:14681479; (TS21, RNA in situ) PMID:15618518
- Atp1a2 (ATPase, Na+/K+ transporting, alpha 2 polypeptide): (TS22, RNA in situ) PMID:14681479
- Atp1a3: (TS17, RNA in situ) PMID:8203495
- Atp1b1 (ATPase, Na+/K+ transporting, beta 1 polypeptide): (TS22, RNA in situ) PMID:14681479
- Atp1b3: (TS22, RNA in situ) PMID:14681479
- Atp2b1: (TS22, RNA in situ) PMID:14681479
- Atp2b2: (TS22, RNA in situ) PMID:14681479
- Atp2b3 (ATPase, Ca++ transporting, plasma membrane 3): (TS22, RNA in situ) PMID:14681479
- Atp5f1a: (TS22, RNA in situ) PMID:14681479
- Atp5f1b: (TS22, RNA in situ) PMID:14681479
- Atp5f1c: (TS22, RNA in situ) PMID:14681479
- Atp5f1d: (TS22, RNA in situ) PMID:14681479
- Atp5mc1: (TS22, RNA in situ) PMID:14681479
- Atp5mc3: (TS22, RNA in situ) PMID:14681479
- Atp5mf: (TS22, RNA in situ) PMID:14681479
- Atp5mg: (TS22, RNA in situ) PMID:14681479
- Atp5pb: (TS22, RNA in situ) PMID:14681479
- Atp5pd: (TS22, RNA in situ) PMID:14681479
- Atp5pf: (TS22, RNA in situ) PMID:12466854; (TS22, RNA in situ) PMID:14681479
- Atp5po: (TS22, RNA in situ) PMID:12466854; (TS22, RNA in situ) PMID:14681479
- Atp6ap1: (TS22, RNA in situ) PMID:14681479
- Atp6v0a1 (ATPase, H+ transporting, lysosomal V0 subunit A1): (TS22, RNA in situ) PMID:14681479
- Atp6v0b: (TS22, RNA in situ) PMID:14681479
- Atp6v0c: (TS22, RNA in situ) PMID:14681479
- Atp6v0d1: (TS22, RNA in situ) PMID:14681479
- Atp6v0e2: (TS21, RNA in situ) PMID:15618518; (TS27, RNA in situ) PMID:15618518; 1 more
- Atp6v1a: (TS22, RNA in situ) PMID:14681479
- Atp6v1b1: (TS22, RNA in situ) PMID:14681479
- Atp6v1b2 (ATPase, H+ transporting, lysosomal V1 subunit B2): (TS22, RNA in situ) PMID:14681479
- Atp6v1c1: (TS22, RNA in situ) PMID:14681479
- Atp6v1d: (TS22, RNA in situ) PMID:14681479
- Atp6v1e1: (TS22, RNA in situ) PMID:14681479
- Atp6v1f: (TS22, RNA in situ) PMID:14681479
- Atp6v1g1: (TS22, RNA in situ) PMID:14681479
- Atp6v1g2: (TS22, RNA in situ) PMID:14681479
- Atp6v1h: (TS22, RNA in situ) PMID:14681479
- Atp7b: (TS22, RNA in situ) PMID:14681479
- Atp8a1: (TS22, RNA in situ) PMID:14681479
- Atp8a2: (TS28, RNA in situ) PMID:11015572
- Atrx: (TS22, RNA in situ) PMID:14681479
- Aurkaip1: (TS22, RNA in situ) PMID:14681479
- Auts2: (TS22, RNA in situ) PMID:14681479
- Avp: (TS22, RNA in situ) PMID:17953485; (TS22, RNA in situ) PMID:14681479
- B3galnt1 (UDP-GalNAc:betaGlcNAc beta 1,3-galactosaminyltransferase, polypeptide 1): (TS22, RNA in situ) PMID:14681479
- B3gat2: (TS22, RNA in situ) PMID:14681479
- B3gat3: (TS22, RNA in situ) PMID:14681479
- B4galnt1: (TS22, RNA in situ) PMID:14681479
- B4galt2: (TS22, RNA in situ) PMID:14681479
- B4galt3: (TS22, RNA in situ) PMID:14681479
- B4galt5: (TS22, RNA in situ) PMID:14681479
- B4galt6 (UDP-Gal:betaGlcNAc beta 1,4-galactosyltransferase, polypeptide 6): (TS22, RNA in situ) PMID:14681479
- B4gat1: (TS22, RNA in situ) PMID:14681479
- Bace1: (TS21, RNA in situ) PMID:11032903; (TS28, RNA in situ) PMID:11032903
- Bach1: (TS22, RNA in situ) PMID:14681479
- Bach2: (TS21, RNA in situ) PMID:15618518
- Bambi: (TS22, RNA in situ) PMID:14681479
- Barx1 (BarH-like homeobox 1): (TS27, RNA in situ) PMID:15618518
- Barx2: (TS27, RNA in situ) PMID:15618518; (TS21, RNA in situ) PMID:15618518
- Baz1b: (TS21, RNA in situ) PMID:15618518
- Baz2a (bromodomain adjacent to zinc finger domain, 2A): (TS27, RNA in situ) PMID:15618518; (TS21, RNA in situ) PMID:15618518
- Baz2b: (TS21, RNA in situ) PMID:15618518; (TS27, RNA in situ) PMID:15618518
- Bbx: (TS27, RNA in situ) PMID:15618518
- Bcat1: (TS22, RNA in situ) PMID:14681479
- Bcat2: (TS22, RNA in situ) PMID:14681479
- Bche: (TS22, RNA in situ) PMID:14681479
- Bckdhb: (TS22, RNA in situ) PMID:14681479
- Bcl11a: (TS21, RNA in situ) PMID:15618518
- Bco1 (beta-carotene oxygenase 1): (TS22, RNA in situ) PMID:14681479
- Bdh1: (TS22, RNA in situ) PMID:14681479
- Bdnf: (TS22, RNA in situ) PMID:14681479; (TS22, RNA in situ) PMID:17953485; 1 more
- Bdp1: (TS22, RNA in situ) PMID:14681479
- Bhlhe22: (TS22, RNA in situ) PMID:14681479; (TS27, RNA in situ) PMID:15618518
- Bicral: (TS22, RNA in situ) PMID:14681479
- Birc5: (TS22, RNA in situ) PMID:14681479
- Bmi1 (Bmi1 proto-oncogene, polycomb ring finger): (TS22, RNA in situ) PMID:14681479
- Bmp4 (bone morphogenetic protein 4): (TS22, RNA in situ) PMID:14681479
- Bmp6: (TS17, immunohistochemistry) PMID:8421061
- Bmpr1a: (TS22, RNA in situ) PMID:14681479
- Bnip3l: (TS22, RNA in situ) PMID:14681479
- Brap: (TS21, RNA in situ) PMID:15618518
- Brd2: (TS21, RNA in situ) PMID:15618518; (TS27, RNA in situ) PMID:15618518
- Brd3 (bromodomain containing 3): (TS27, RNA in situ) PMID:15618518; (TS21, RNA in situ) PMID:15618518
- Brd4: (TS27, RNA in situ) PMID:15618518; (TS21, RNA in situ) PMID:15618518
- Brk1: (TS22, RNA in situ) PMID:20861187
- Brpf1: (TS21, RNA in situ) PMID:15618518; (TS27, RNA in situ) PMID:15618518
- Brwd1: (TS22, RNA in situ) PMID:12466854; (TS22, RNA in situ) PMID:14681479
- Btf3 (basic transcription factor 3): (TS21, RNA in situ) PMID:15618518; (TS22, RNA in situ) PMID:14681479; 1 more
- Btf3l4: (TS22, RNA in situ) PMID:14681479
- Btg3: (TS22, RNA in situ) PMID:12466854
- C1galt1 (core 1 synthase, glycoprotein-N-acetylgalactosamine 3-beta-galactosyltransferase, 1): (TS22, RNA in situ) PMID:14681479
- C2cd2: (TS22, RNA in situ) PMID:12466854
- Ca1 (carbonic anhydrase 1): (TS22, RNA in situ) PMID:14681479
- Ca10: (TS22, RNA in situ) PMID:14681479
- Ca11: (TS22, RNA in situ) PMID:17626619; (TS22, RNA in situ) PMID:14681479
- Ca12: (TS22, RNA in situ) PMID:14681479
- Ca15: (TS22, RNA in situ) PMID:14681479
- Ca2: (TS22, RNA in situ) PMID:14681479
- Calb1: (TS22, RNA in situ) PMID:14681479; (TS22, RNA in situ) PMID:17953485
- Calcb: (TS22, RNA in situ) PMID:14681479
- Calm1: (TS22, RNA in situ) PMID:14681479
- Calm2 (calmodulin 2): (TS22, RNA in situ) PMID:14681479
- Calm3: (TS22, RNA in situ) PMID:14681479
- Camk2g: (TS22, RNA in situ) PMID:14681479
- Cant1 (calcium activated nucleotidase 1): (TS22, RNA in situ) PMID:14681479
- Carns1 (carnosine synthase 1): (TS22, RNA in situ) PMID:14681479
- Cars1: (TS22, RNA in situ) PMID:14681479
- Cask: (TS22, RNA in situ) PMID:14681479
- Casz1 (castor zinc finger 1): (TS19, RNA in situ) PMID:12351199; (TS20, knock-in reporter) PMID:25190801; 1 more
- Cbfb: (TS22, RNA in situ) PMID:14681479; (TS19, RNA in situ) PMID:8929538
- Cbr1 (carbonyl reductase 1): (TS22, RNA in situ) PMID:12466854; (TS22, RNA in situ) PMID:14681479
- Cbr3: (TS22, RNA in situ) PMID:12466854
- Cbx1: (TS22, RNA in situ) PMID:14681479
- Cbx5: (TS22, RNA in situ) PMID:14681479
- Ccl2: (TS23, RNA in situ) PMID:21267068
- Ccna2: (TS22, RNA in situ) PMID:14681479
- Ccnd2: (TS22, RNA in situ) PMID:14681479
- Ccnl2: (TS22, RNA in situ) PMID:14681479
- Cct8: (TS22, RNA in situ) PMID:12466854
- Cd38: (TS22, RNA in situ) PMID:14681479
- Cd81: (TS22, RNA in situ) PMID:14681479
- Cda: (TS22, RNA in situ) PMID:14681479
- Cdc14a: (TS22, RNA in situ) PMID:14681479
- Cdca7: (TS22, RNA in situ) PMID:14681479
- Cdh1: (TS22, RNA in situ) PMID:14681479
- Cdh10: (TS22, RNA in situ) PMID:14681479
- Cdh11: (TS22, RNA in situ) PMID:14681479
- Cdh13: (TS22, RNA in situ) PMID:14681479; (TS22, RNA in situ) PMID:17953485
- Cdh19: (TS22, RNA in situ) PMID:14681479
- Cdh2: (TS22, RNA in situ) PMID:14681479
- Cdh4: (TS22, RNA in situ) PMID:14681479
- Cdh5: (TS22, RNA in situ) PMID:14681479
- Cdh6: (TS22, RNA in situ) PMID:14681479
- Cdh8: (TS22, RNA in situ) PMID:14681479; (TS22, RNA in situ) PMID:17953485
- Cdh9: (TS22, RNA in situ) PMID:14681479
- Cdipt: (TS22, RNA in situ) PMID:14681479
- Cdk1 (cyclin dependent kinase 1): (TS22, RNA in situ) PMID:14681479
- Cdk14: (TS22, RNA in situ) PMID:14681479
- Cdk4: (TS22, RNA in situ) PMID:14681479
- Cdk5: (TS22, RNA in situ) PMID:14681479
- Cdk5r1: (TS22, RNA in situ) PMID:14681479
- Cdkn1a: (TS22, RNA in situ) PMID:14681479
- Cdkn1c: (TS22, RNA in situ) PMID:14681479
- Cdo1: (TS22, RNA in situ) PMID:14681479
- Cds1: (TS22, RNA in situ) PMID:14681479
- Cds2: (TS22, RNA in situ) PMID:14681479; (TS20, RNA in situ) PMID:9889000
- Celsr1: (TS16, RNA in situ) PMID:11850187
- Celsr2: (TS20, RNA in situ) PMID:11850187; (TS16, RNA in situ) PMID:11850187
- Celsr3: (TS16, RNA in situ) PMID:11850187; (TS20, RNA in situ) PMID:16487141; 1 more
- Cemip2: (TS22, RNA in situ) PMID:14681479; (TS22, RNA in situ) PMID:17953485
- Cer1: (TS22, RNA in situ) PMID:14681479; (TS22, RNA in situ) PMID:17953485
- Cerk: (TS22, RNA in situ) PMID:14681479
- Cert1: (TS22, RNA in situ) PMID:14681479
- Ces2g: (TS22, RNA in situ) PMID:14681479
- Cfap298: (TS22, RNA in situ) PMID:12466854
- Cfap410 (cilia and flagella associated protein 410): (TS22, RNA in situ) PMID:14681479; (TS22, RNA in situ) PMID:12466854
- Chaf1b: (TS22, RNA in situ) PMID:12466854
- Chd2: (TS22, RNA in situ) PMID:14681479
- Chd4: (TS21, RNA in situ) PMID:15618518
- Chdh: (TS22, RNA in situ) PMID:14681479
- Chkb: (TS22, RNA in situ) PMID:14681479
- Chodl: (TS22, RNA in situ) PMID:14681479
- Chrd: (TS22, RNA in situ) PMID:14681479
- Chrm3 (cholinergic receptor, muscarinic 3, cardiac): (TS22, RNA in situ) PMID:14681479
- Chrm4: (TS22, RNA in situ) PMID:14681479
- Chrna4: (TS22, RNA in situ) PMID:17953485; (TS22, RNA in situ) PMID:14681479
- Chrnb2 (cholinergic receptor nicotinic beta 2 subunit): (TS22, RNA in situ) PMID:14681479
- Chrnb4: (TS22, RNA in situ) PMID:17953485; (TS22, RNA in situ) PMID:14681479
- Chst1: (TS22, RNA in situ) PMID:14681479
- Chst15: (TS22, RNA in situ) PMID:14681479
- Chst2: (TS22, RNA in situ) PMID:14681479
- Chst4: (TS22, RNA in situ) PMID:14681479
- Ciao1 (cytosolic iron-sulfur protein assembly 1): (TS21, RNA in situ) PMID:15618518
- Cic: (TS27, RNA in situ) PMID:15618518; (TS21, RNA in situ) PMID:15618518
- Cited2: (TS21, RNA in situ) PMID:15618518; (TS27, RNA in situ) PMID:15618518
- Cited4: (TS21, RNA in situ) PMID:15618518; (TS27, RNA in situ) PMID:15618518
- Ckb: (TS22, RNA in situ) PMID:14681479
- Ckmt1 (creatine kinase, mitochondrial 1, ubiquitous): (TS22, RNA in situ) PMID:14681479
- Cldn14: (TS22, RNA in situ) PMID:12466854
- Clock: (TS22, RNA in situ) PMID:14681479
- Clu: (TS22, RNA in situ) PMID:14681479
- Clybl: (TS22, RNA in situ) PMID:14681479
- Cmas: (TS22, RNA in situ) PMID:14681479
- Cmpk1: (TS22, RNA in situ) PMID:14681479
- Cmpk2: (TS22, RNA in situ) PMID:14681479
- Cnih1: (TS22, RNA in situ) PMID:14681479
- Cnih2: (TS22, RNA in situ) PMID:14681479
- Cnih3: (TS22, RNA in situ) PMID:14681479
- Cnot1 (CCR4-NOT transcription complex, subunit 1): (TS22, RNA in situ) PMID:14681479
- Cnot6: (TS22, RNA in situ) PMID:14681479
- Cnr1: (TS22, RNA in situ) PMID:14681479
- Cntf: (TS22, RNA in situ) PMID:17953485; (TS22, RNA in situ) PMID:14681479
- Cntn1: (TS22, RNA in situ) PMID:14681479
- Cntn3: (TS22, RNA in situ) PMID:14681479
- Coasy: (TS22, RNA in situ) PMID:14681479
- Col18a1 (collagen, type XVIII, alpha 1): (TS22, RNA in situ) PMID:14681479
- Col4a1 (collagen, type IV, alpha 1): (TS22, RNA in situ) PMID:14681479
- Col6a1: (TS22, RNA in situ) PMID:14681479
- Comt: (TS22, RNA in situ) PMID:14681479
- Copg1: (TS22, RNA in situ) PMID:14681479
- Cops2: (TS22, RNA in situ) PMID:14681479
- Cops5: (TS27, RNA in situ) PMID:15618518; (TS21, RNA in situ) PMID:15618518
- Cops6: (TS27, RNA in situ) PMID:15618518
- Cox10: (TS22, RNA in situ) PMID:14681479
- Cox4i1: (TS22, RNA in situ) PMID:14681479
- Cox4i2: (TS22, RNA in situ) PMID:14681479
- Cox5a: (TS22, RNA in situ) PMID:14681479
- Cox6a1: (TS22, RNA in situ) PMID:14681479
- Cox6b1: (TS22, RNA in situ) PMID:14681479
- Cox6c: (TS22, RNA in situ) PMID:14681479
- Cox7a2: (TS22, RNA in situ) PMID:14681479
- Cox7a2l: (TS22, RNA in situ) PMID:14681479
- Cox7b (cytochrome c oxidase subunit 7B): (TS22, RNA in situ) PMID:14681479
- Cox7c: (TS22, RNA in situ) PMID:14681479
- Cox8a: (TS22, RNA in situ) PMID:14681479
- Coxfa4: (TS22, RNA in situ) PMID:14681479
- Cpd: (TS22, RNA in situ) PMID:14681479
- Cpe: (TS22, RNA in situ) PMID:14681479
- Cpt1a: (TS22, RNA in situ) PMID:14681479
- Cpt1c: (TS22, RNA in situ) PMID:14681479
- Cpt2: (TS22, RNA in situ) PMID:14681479
- Cpxm1: (TS22, RNA in situ) PMID:14681479
- Cpz: (TS22, RNA in situ) PMID:14681479
- Crabp1: (TS22, RNA in situ) PMID:14681479; (TS16, immunohistochemistry) PMID:1966832; 1 more
- Crabp2: (TS17, RNA in situ) PMID:1333403; (TS20, RNA in situ) PMID:1333403; 1 more
- Crat: (TS22, RNA in situ) PMID:14681479
- Crb1: (TS22, RNA in situ) PMID:14681479
- Creb3: (TS21, RNA in situ) PMID:15618518; (TS27, RNA in situ) PMID:15618518
- Crebzf (CREB/ATF bZIP transcription factor): (TS22, RNA in situ) PMID:14681479
- Crip2: (TS21, RNA in situ) PMID:15618518
- Crls1: (TS22, RNA in situ) PMID:14681479
- Crtc2: (TS22, RNA in situ) PMID:14681479
- Cry2: (TS22, RNA in situ) PMID:14681479
- Cryaa: (TS22, RNA in situ) PMID:12466854
- Cryzl1 (crystallin zeta like 1): (TS22, RNA in situ) PMID:14681479; (TS22, RNA in situ) PMID:12466854
- Cs: (TS22, RNA in situ) PMID:14681479; (TS22, RNA in situ) PMID:17626619
- Csgalnact1: (TS22, RNA in situ) PMID:14681479
- Csl: (TS22, RNA in situ) PMID:17626619; (TS22, RNA in situ) PMID:14681479
- Csnk1e: (TS22, RNA in situ) PMID:14681479
- Csnk2a1: (TS22, RNA in situ) PMID:14681479
- Csnk2a2: (TS22, RNA in situ) PMID:14681479
- Csrp1: (TS22, RNA in situ) PMID:14681479
- Cstb: (TS22, RNA in situ) PMID:12466854
- Ctbp2: (TS17, RNA in situ) PMID:10567582
- Ctcf: (TS27, RNA in situ) PMID:15618518; (TS21, RNA in situ) PMID:15618518
- Ctcfl: (TS22, RNA in situ) PMID:14681479
- Ctnna1: (TS22, RNA in situ) PMID:14681479; (TS23, immunohistochemistry) PMID:8174789
- Ctnna2: (TS18, immunohistochemistry) PMID:8174789; (TS20, RNA in situ) PMID:8174789; 1 more
- Ctnnb1: (TS22, RNA in situ) PMID:14681479
- Ctps1: (TS22, RNA in situ) PMID:14681479
- Ctps2: (TS22, RNA in situ) PMID:14681479
- Cttn: (TS21, RNA in situ) PMID:15618518; (TS27, RNA in situ) PMID:15618518
- Cux1: (TS22, RNA in situ) PMID:14681479; (TS27, RNA in situ) PMID:15618518; 1 more
- Cux2: (TS27, RNA in situ) PMID:15618518; (TS21, RNA in situ) PMID:15618518
- Cxadr: (TS22, RNA in situ) PMID:12466854
- Cxcl12: (TS22, RNA in situ) PMID:14681479
- Cxxc1: (TS21, RNA in situ) PMID:15618518; (TS27, RNA in situ) PMID:15618518
- Cyb5r1: (TS22, RNA in situ) PMID:14681479
- Cyc1: (TS22, RNA in situ) PMID:14681479
- Cyp26a1: (TS17, RNA in situ) PMID:9250660
- Cyp2j6 (cytochrome P450, family 2, subfamily j, polypeptide 6): (TS22, RNA in situ) PMID:14681479
- Cyp4f13: (TS22, RNA in situ) PMID:14681479
- Cyp51 (cytochrome P450, family 51): (TS22, RNA in situ) PMID:14681479
- Dab1 (disabled 1): (TS22, RNA in situ) PMID:14681479
- Dach1: (TS19, RNA in situ) PMID:11804780
- Dach2: (TS19, RNA in situ) PMID:11287190
- Dact1: (TS20, knock-in reporter) PMID:24681206
- Dag1: (TS20, RNA in situ) PMID:8589441
- Dars1: (TS22, RNA in situ) PMID:14681479
- Dazap1: (TS22, RNA in situ) PMID:14681479
- Dbh: (TS22, RNA in situ) PMID:14681479
- Dbt: (TS22, RNA in situ) PMID:14681479
- Dbx2: (TS21, RNA in situ) PMID:15618518
- Dclk1: (TS22, RNA in situ) PMID:16869982
- Dclk2: (TS22, RNA in situ) PMID:14681479; (TS22, RNA in situ) PMID:16869982
- Dcn: (TS22, RNA in situ) PMID:14681479
- Dctd: (TS22, RNA in situ) PMID:14681479
- Dcx (doublecortin): (TS22, RNA in situ) PMID:16869982
- Ddah2 (DDAH family member 2, ADMA independent): (TS22, RNA in situ) PMID:14681479
- Ddc: (TS22, RNA in situ) PMID:14681479
- Ddit3: (TS27, RNA in situ) PMID:15618518
- Ddo: (TS22, RNA in situ) PMID:14681479
- Ddx3x: (TS22, RNA in situ) PMID:14681479
- Ddx5: (TS22, RNA in situ) PMID:14681479
- Degs1: (TS22, RNA in situ) PMID:14681479
- Dgat2: (TS22, RNA in situ) PMID:14681479
- Dgka: (TS22, RNA in situ) PMID:14681479
- Dgkg (diacylglycerol kinase, gamma): (TS22, RNA in situ) PMID:14681479
- Dgkh: (TS22, RNA in situ) PMID:14681479
- Dgkz: (TS22, RNA in situ) PMID:14681479
- Dhcr24: (TS22, RNA in situ) PMID:14681479
- Dicer1: (TS22, RNA in situ) PMID:14681479
- Dip2a: (TS22, RNA in situ) PMID:14681479; (TS23, knock-in reporter) PMID:26605542
- Dkk1: (TS19, RNA in situ) PMID:10495270
- Dkk2: (TS19, RNA in situ) PMID:10495270
- Dkk3: (TS19, RNA in situ) PMID:10495270
- Dkk4: (TS22, RNA in situ) PMID:14681479
- Dlat: (TS22, RNA in situ) PMID:14681479
- Dld (dihydrolipoamide dehydrogenase): (TS22, RNA in situ) PMID:17626619; (TS22, RNA in situ) PMID:14681479
- Dlk1: (TS22, RNA in situ) PMID:14681479
- Dll1: (TS22, RNA in situ) PMID:14681479
- Dlst: (TS22, RNA in situ) PMID:17626619; (TS22, RNA in situ) PMID:14681479
- Dlx1: (TS22, RNA in situ) PMID:14681479
- Dlx3: (TS22, RNA in situ) PMID:14681479

Structure: cranial ganglion
Identifier: EMAPA:16659
Parent terms: is a central nervous system ganglion
Child terms with annotated genes: facio-acoustic ganglion complex (31); glossopharyngeal ganglion (1586); glossopharyngeal-vagus ganglion complex (3); trigeminal ganglion (2415); vagus ganglion (1191); acoustic ganglion (153); facial ganglion (1350); vestibulo-cochlear ganglion complex (14); vestibulo-cochlear ganglion (1240)
